Organism: Homo sapiens
Source: Enrichr library ARCHS4 Tissues
Set type: genes most highly and specifically expressed in a cell line or tissue across uniformly processed public RNA-seq samples
Resource: http://amp.pharm.mssm.edu/archs4

Genes (2315):
RFX8, RNF152P1, AOX3P, SLC2A10, HMGN1P7, LIMS4, MTCYBP32, TPBG, ABL2, LINC00431, LHFPL6, TMX2P1, SFRP1, OR12D3, ANO3, TAS2R8, ELOCP21, AKR1B1P1, VASN, RPL6P12, USP35, GAS2L1, SPATA31F1, TRIM55, OTUB2,
FSCN2, LDHAL6FP, LY6K, TCAF2P1, GLYATL2, VIM2P, OR52T1P, CT47A12, OR7E12P, ZNF503, PIP5K1P1, CCDC74B, KRT8P14, DCN, GAPDHP39, MYBPH, RRH, RPS15AP16, UNC5D, PKMYT1, DLX1, SSR4P1, ECEL1P3, UTS2R, OR6L2P,
MYOG, CCNB2P1, PCDHGA7, ANXA10, PBK, EPS8, BNIP3P40, KCNK15, LRP1, SLC6A6P1, MKRN2OS, ABT1P1, HMGN2P38, ZNF324B, AKAP12, ZNF29P, PGAM1P4, CLCA3P, KARS1P1, STARD13, LAMC2, MPG, MTND2P2, PTGER1, H1-2,
SEBOX, HSPA8P4, DDIT4L, ANGPTL3, OTOF, ACTG1P3, CIDEC, MMP11, SNED1, AKR1C3, GCAT, FLNC, URB1, CTHRC1, ENO1P3, RPS12P31, UBE2FP3, FAM86JP, GAPDHP16, CNOT12, GNRH1, RPSAP52, H2AC19, KRT8P15, PRRX2,
GREM2, RAI14, RAB11FIP1P1, IGSF5, PRR13P1, SH3GL1P2, TAF9BP1, HAS1, CLEC18C, RRAS2, DYRK3, DPRXP1, SH3BP4, DUTP2, DKK1, NTN3, LAMA1, ITPRIP, MAB21L2, GNPNAT1, MARVELD1, SLC10A1, OR7E2P, BMPR1AP1, HOXA2,
LRRC73, RAD17P2, EBF1, SKIC2, HSPB2, RBMXL3, FAM216B, IPO4, ARGFX, FSCN1, ARHGAP10, ANGPTL1, ZSCAN20, KANK2, MRPS18CP6, FUCA1P1, PSMA2P1, RYKP1, LAMB2, H2AC16, SCUBE3, SMCO3, DCBLD2, FCF1P3, TRBV29OR9-2,
MTCL1, GPR176, HMOX1, ZPR1P1, EPGN, FAM86HP, MEGF11, TMEM171, CCT5P1, H3-4, EFEMP2, DNER, ABCC2, PLEKHF1, SLC26A7, GHRL, SLC27A4, PTPRQ, PFN1P2, NRADDP, KCTD4, AGMO, TRIM32, DUXAP9, RPL12P9,
ST6GALNAC4, HOXC4, PCDHGB1, CT45A11P, IGF2BP3, CCIN, GJA6P, PHB1P2, DDR2, TRPM3, RBPMS2P1, H2BC12, GNL3LP1, GAPDHP42, HEATR1, HS3ST2, FCF1P8, SPON2, VEGFC, ANKRD61, KLHL11, ATP5MF-PTCD1, SERPINE3, RGS4, TOPORSLP,
CFL1P3, SACK1D, ZNF132, NEPNP, DUTP7, DDX10P1, HMGB1P7, RBM15, H4C2, SLC45A1, FBXL19, MTRNR2L2, TMEM191B, HSPA8P15, EMILIN1, SRMP2, BOK, CDH15, ZBED6, RPL13P6, SLC35F4, TWF1, TAS2R31, TAS2R19, ENPP5,
VPS18, KRT8P29, MESTP3, NIPA2P4, MED28P3, TNRC18P1, KITLG, ULBP3, CXCL5, ABHD17AP3, DBN1, POSTN, DAW1, LAP3P1, TAF13P2, SUGCT, H2BP2, TMPPE, UBE2Q2P9, NR2E3, KCTD9P5, TBC1D9, NKPD1, P3H3, PCDHGB2,
OR6A2, TMPRSS11CP, AKR1C2, CDKL4, UHRF2P1, COL16A1, HSF2BP, CCDC83, PDE7B, SNX18P25, MEIS3, SAMD13, WFDC12, BTBD10P2, BTBD18, ZFP91-CNTF, BNIP3P24, CSNK2A3, ANGPTL4, BCAT1, LRRC59, TRIB3, RTN4RL1, FBXL14, CTNNAL1,
SULT1C3, CA15P2, RPL23AP81, SRY, TWIST1, SMG1P6, H2BC8, FSTL3, FGF2, PORCN, FN1, RRP9, CSF3, MTND2P26, DPRXP3, GRB14, PRSS48, LTBP2, MYH15, TRIM17, METRNL, MSC, MT1JP, SLC25A6P5, LYZL6,
H4C8, HTR1DP1, H3C12, RPL18AP2, EIF4A2P2, HUS1B, AKR1C7P, LAMA2, KRT80, IL6ST, ZNF804A, TREH, BDKRB1, LARP4P, PHACTR2P1, SH2D5, PHB1P12, PRKACG, SNX7, HSPE1P22, CSNK1G2P1, KNOP1P2, RSPH6A, TSPYL6, FOXC1,
FTLP8, MPP3, PCDHGC5, CDC42EP5, ALOX15B, HOXD4, MT1E, FAM86MP, RAP2CP1, H3C6, DNM1P47, DCDC2C, ANKRD30BL, FBXW10B, USP17L7, COX7CP1, H2BC9, IGLV5-52, TAS2R14, KIF20A, TMEM233, CCDC8, ATP13A3, AFAP1L1, SPRED1,
MTATP6P16, INTS1, GLRB, FCF1P7, UBTD1, DRP2, PRELID1P3, POP1, CACYBPP1, SPATA20, ITGA10, IER5L, LZTS2, CPED1, MAOA, SLC25A15, PCBP2P1, HMGN1P24, PP2D1, TBX18, H2BC12L, NPSR1, OR2D3, PCDHGB3, TBX3,
HOXC5, SETP12, OR10A4, ECM2, PLOD2, RAPSN, OSMR, CCDC68, YBX1P4, IGKV1OR9-2, MEIS3P2, SLC52A2, CLDN11, MTCO1P8, ELOA3DP, FOXD1, MRPL57P3, PAICSP5, NCR3LG1, ARHGAP23P1, CACYBPP3, ENTR1P1, DCHS2, ZBTB32, PGAM1P11,
CXCL6, IRS1, VPS37D, SLC7A5P1, DPRXP4, SPOCK1, PAPPA, RPL29P14, CGB1, GPR135, BNIP3, TFPI2, FKBP9, ATP8A2P2, DCAF13P3, PRKG1, ATP1B1P1, ACTRT3, TENT5B, NR2F6, MYF6, HCG9P5, PTGDR, KLF9, MELK,
LLPHP2, SMIM21, TSEN15P2, THSD1, IL17RC, BNIP3P4, COL4A5, NUTM2G, DGKI, CNTF, CCDC134, FSBP, NRSN1, TRPC1, SACK1H, H2BC15, H3C1, FERMT1, TMEM121, FLRT3, ID1, HOXA1, TRL-AAG2-3, ITGB6, GDF15,
PRR16, CPNE7, CLPB, PTP4A1P6, PPP1R8P1, STXBP6, PTX3, OSTCP8, SHB, LHB, ENPP7P12, NYAP1, MARK3P1, PLEKHN1, PRB1, SACS, DLGAP5, SPATA19, EIF4BP5, NCS1, WNT16, RPS6KA2, TPMTP2, MYO18B, PRDX3P4,
MMP2, PLXNA2, RPL23AP86, GDF5, HOXA11, H3C2, ABI3BP, MYO1B, RTEL1-TNFRSF6B, PLA2G4A, PTCHD3P1, RGMB, SMIM10, KCNK7, ADORA2B, YBX1P8, NOTCH2NLA, ITGBL1, FNTAP2, SPTLC1P1, PTPRG, PDZRN3, SIX5, LOXL2, MTND5P19,
RCOR2, MMD, CAV2, STEAP3, ADAMTS1, IGFBP1, MEIS3P1, MT1L, SEC13P1, KLHL29, UBE2D3P3, ITGA3, PXDC1, RPL35AP23, TBC1D19, MYH16, BIVM-ERCC5, ADGRG7, CBR3, SERPINB7, BMP2KL, POGLUT2, WNT5B, TNXB, CAV3,
SPOCD1, FLVCR2, PCDHGA12, PMS2P6, PRSS12, PWP2, CHCHD4P5, NPM1P26, PLEC, RHBDF1, SPRY4, LARP6, EHD2, TUBB8P1, CHPF2, SLFN12, ZSCAN23, CHST1, YTHDF1P1, TACR1, FOXL1, KLHL4, RPS2P39, CT62, CENPE,
MTATP6P15, BAK1P2, SPAG4, PCDHGA3, GALNT5, KCTD17, RPS20P31, ZNF75BP, ATRIP, ANK2, KRT8P24, CXCL3, SLC1A1, OR4F3, TEAD1, COX6B1P3, UBE2L2, HMGN1P8, FBXL22, KCND2, HOXC10, AADACP1, PCDHGC4, CICP5, H4C6,
EIF3KP1, TUBG1P, IL3, PAPPA2, CSPG4P11, LURAP1L, TCEAL7, B3GALNT1P1, FTH1P25, H2AC25, COX6CP1, MRM1, SYDE1, CRYBG3, EPB41L3, PLCB3, DCDC2B, PDCD1LG2, GABRE, RPL30P2, PLAC9, DYNLT4, ADAMTS2, ARC, LGR6,
MAB21L1, CLIC4, KLF7P1, H2BC7, PTPN2P1, CDK15, RTEL1P1, KDELR3, FRMD6, NDUFAF4P1, NANOGNBP3, IL6, COQ10BP2, BNIP3P25, REP15, APOBEC4, VGLL2, XYLT1, GLIS1, NT5C1B, DAOA, SLC35E4, TUBB6, ATP4B, MAP1LC3BP1,
BANF1P4, LMNA, H2AC12, WDCP, H2AC4, MPZ, RPL7AP65, PCOLCE2, MARCKSL1P1, LIN7A, ADGRA2, ANO4, GARIN6, TMEM47, ZNF239, THUMPD3P1, NRXN2, ZG16B, EBAG9P1, LOXL3, CDK4P1, ARR3, EBF2, TMTC1, WDR38,
THSD4, PCDHGB8P, NAV2, SMTN, FNDC4, HRCT1, MYH3, WNT5A, POM121L1P, SLC19A2, HOXC8, KDR, CYCSP38, SLC22A14, MTRNR2L13, HYAL1, OR2AG2, NUDT18, VN1R42P, SLCO1B7, FRMD3, H2AC8, LRCH2, TRPS1, P4HA2,
S100A16, GGTLC2, BNC1, NOC2LP1, GPR137C, WDR36, LRRC17, CEP72, TMEM14EP, PHKA1P1, MAPK12, ABCC12, POLD1, FST, GPX8, NDP, HMGN2P35, TCF3P1, PRSS3, GREB1L, MARK2P8, TGM4, RPEP1, FAM20C, RPS29P22,
MYOF, SHC1, INSYN2B, RPL12P24, DDX43P1, ZMYND19P1, SLC22A31, COL4A1, PARS2, PTGES2, STK25P1, FAM201B, MRPS6P2, COL6A1, CYP19A1, TICRR, JOSD2, DST, ENOX1, FAM217A, RALGAPA1P1, H2AC6, OSR2, AGTR1, IL31RA,
ITGAV, CYP1B1, GDI2P2, SLIT2, H2AC7, RPS29P20, RHBDL1, CCNJP2, ELOA3P, HOMER3, YPEL4, ME1, TGFBR3L, MTRNR2L8, COPZ2, SMG1P3, RNF225, LTV1P1, TTLL11, HNRNPDLP4, PUSL1, PLIN2, CCDC150P1, DOCK1, THAP10,
LOX, ATP2B4, OR9A2, CYP51A1P3, NCLN, ZNF311, SPX, MAJIN, RPL12P29, ADAM21, KRABD1, C11orf16, SULF1, MAPRE2, TP73, ZNF444P1, MIOXP1, ILF2P1, CLTCL1, MARCHF4, DNAI3, BMS1P22, CCT7P1, S1PR3, OR2D2,
PPARG, HCG4, PITX2, RPL23AP17, RPL38P3, ANGPTL7, ENPP7P1, ISOC2, SLC25A15P5, C1QTNF1, ANKDD1B, WFDC13, TFPI, PCED1CP, TIPE3, MMP14, OSBPL10, TGFBI, NEIL3, H2AC15, KLHL41, ZNF469, TAS2R3, SBSN, TIMP4,
ANLN, CENPB, PIP5KL1, VPS26BP1, HSPE1P21, EEF1B2P8, CXCL2, MICOS10P3, AK4, ZNF668, ZNF280A, PALM2AKAP2, RALGPS2, LAMB3, CKM, LAMB1, CDKN1A, MYPN, ZNF205, ENPP7P4, NIFKP9, RPA4, PHLDA2, UFSP1, PLCD1,
HNRNPA3P9, SLC66A1LP, KRT18P67, ADAM15, PHKA1, H2AC21, BCL2L2-PABPN1, TULP1, CMKLR2, HS3ST3A1, PFN1P3, ARHGAP19-SLIT1, RCC2P4, MRPL50P2, B3GNT9, MMP3, MKRN5P, SERPINH1, COL4A6, RPL7L1P9, AMOTL2, MIPEP, RPL23AP50, PROS1, PPFIBP1,
LPAR1, FOSL1P1, RPL6P9, UBE2CP1, ARGFXP1, RXFP4, SUPT4H1P1, H2AB2, CTSL, ABCC11, SH2D4A, SPAM1, ELOVL4, COXFA4L2, MXRA8, MAPK6P3, FAM218A, ROBO1, AKR1C1, CNTNAP1, CDC42EP2, THBS2, H1-5, CHSY3, KRT8P39,
HSPE1P26, MORF4L1P5, HSPA8P19, HNRNPA1P68, ABL1, CYCSP28, VEPH1, COX6B1P5, ZP1, IFNE, TIGD5, ZSWIM5P1, NID1, ANO7, AGAP13P, RPL23AP36, SLC25A6P3, GJA1P1, PGAM1P9, MYOZ2, DPPA2P1, IFNA20P, PRICKLE2, RPL23AP40, ST3GAL1P1,
RBM17P4, POPDC3, SPDYE22P, PPM1AP1, NECAP1P2, H2BC3, SNX18P12, CHRNG, HSD11B1, H3C8, RPL31P60, FSTL1, ELOA2, EFL1P1, FRG2B, CDC42BPB, COX7A2P1, GLYATL1P2, CLEC3B, CDKN2B, BLID, LRRC8E, EDDM3CP, SSC5D, SCN5A,
FBXW9, GALNT18, ZBTB16, ITGB3, INCENP, MYH4, FCF1P5, GNRH2, ATP5PDP4, CDKN2A, PLA2G10, LAMA4, ZC3H12C, RPL17P40, SACK1A, CTRB2, FAM90A20, CDC50CP, IL33R, MAP1A, AVPI1, HMGB1P24, IGFBP3, SNRPFP4, TMEM185B,
SEC16B, CLCP2, H2AC14, OR4F21, AZIN2, TGFBR2, PAMR1, KLF17P1, ZNF112, ARHGAP22, NOTCH2, ITGA9, MUSK, IQGAP3, SLC25A1P5, ZBTB45P2, SOBP, PDGFC, HHIP, ARHGAP6, METTL15P3, P2RX6P, THBD, KIAA1549L, KLF3P1,
SLC35E1P1, PITX3, SLC34A3, EXO1, MYMK, QRFP, SOCS5, HPS6, FTH1P24, ZNF300P1, TBX5, CYP4A22, CXCL8, ESM1, SCOCP1, TWIST2, RIMKLBP2, SNRPCP19, EEF1DP2, BMP5, RAPH1, FTLP15, SLC16A3, MTCO2P19, NRN1,
NDUFB5P2, MYH8, RGS20, FREM3, CRIPTOP6, CASQ2, SRPX, MRPL57P8, PVR, CORO2B, VIT, KIF7, SLC22A4, RNASE8, ZNF460, H2BC6, ZNF101P2, SNAPC4, PTGS1, ITGB1BP2, EPHA3, VGLL3, KLHL2P1, OR7E13P, EDA2R,
TBC1D3P5, MYH2, KRT18P15, TAF4B, DNM1P51, DOK4, NNMT, EGFR, PCOLCE, LSM12P1, ZNF354C, EIF2S2P5, KRT8P44, UGDH, PCDH18, ZNF839P1, HMGB3P20, HMGN1P12, CCND1, IKZF2, RPL12P31, FLRT1, BNC2, RPL7P49, SLC10A5,
SNRPGP18, PSCA, CYCSP24, NBL1, INSL4, MTCL3, APLN, SERBP1P6, EML2, MYL11, SERPINE2, FAT1, MCTP1, ZNF837, RPL7L1P10, METTL15P1, ZNF750, TUBB3, CHAC1, IMP3P2, BNIP3P22, PSG4, SOCS6, RTEL1, RAB34,
KAZALD1, GUSBP9, SETP5, ZNF705G, ADAM33, PAQR5, GPR156, LAGE3P1, IFNWP19, STC2, RAB32, RPL36AP33, RPL23AP67, SCFD2, H3P4, BRI3P1, NDUFA3P2, ENTPD7, CRLF1, TRPA1, PTGFRN, KCNJ13, HMGN1P15, SNRPCP4, RAD51AP1P1,
LGALS1, CIMAP1A, CDC25A, MPP4, PCDHGB5, KRT8P46, AHNAK, BEND3P3, CYGB, PHB1P13, ACP4, SCAND3P1, RPSAP16, HMGA2, HS3ST3B1, ITPR3, MYRFL, ARMC5, LAMA5, MME, SESN2, SNAPC2, H3-7, ACTL8, PPIHP1,
GCNT1P1, S100A3, ACTL10, MTCO2P30, KRTAP1-5, KRT18P63, CDCA4, IFI44L, CTBP2P8, SIX2, ZNF697, CAV1, GDF1, CTAGE6, SLC4A7, MAP3K6, GPSM1, IFITM5, PLEKHG7, BNIP3P42, RPL23AP25, TYRO3P, PRTG, NACC2, SEMA3C,
CCDC85A, KRT34, ADAM12, TMEM132B, TNPO1P1, SLC6A15, TMED11P, H3C15, PDGFRB, SMAD6, CKMT2, SLC12A4, GPR153, DDIT4, FAM162B, GSC, PSMD10P1, MAFIP, C2CD2, KREMEN2, AGGF1P10, SLC25A14P1, ARSI, COL4A2, VSIG8,
CHPF, FER1L6, NPM3, FERMT2, CAPN5, INSYN2A, RPL26P9, VDAC2P4, PACSIN3, PLXNA1, XIRP1, OR2C3, ALG10, CHST3, OR10AE1P, DLX2, GJD3, KRT18P31, PTGER2, IL13RA2, SLFN11, STC1, H4C11, ITPRIPL2, CNR1,
RRN3P2, FANCB, TSSK1B, ZBTB47, KRT18P12, KBTBD11-OT1, CCDC71, CAVIN3, TBC1D29P, RTL9, TMTC3, MTRNR2L1, FRAS1, BMPER, SSXP10, SERPINE1, BMS1P11, GPAT3, GPR79P, DOK7, OR1J2, RARB, HTR7P1, PTGES, KCNIP3,
COL5A1, SNRPCP16, H4C4, DDTP1, ZCCHC24, HOXA9, MESTP1, RAB40A, AHNAK2, TNFRSF12A, SCARF2, HIC1, FAM204CP, SSR3, SGCA, RBBP4P2, HOXD9, OPLAH, SAMD11, KCNS2, BDKRB2, SLC39A14, RPS24P12, CYP2AB1P, ZNF229,
TRMT61A, HTR2B, RNF169, DIRAS3, EPHA2, LUM, KRT18P52, ANKRD2, TRHR, CRYZP1, PTPRU, SOCS3, ATG12P2, ADGRL2, HSPA8P3, H3C14, CD70, CHST7, SLC7A5P2, ATP6V1G1P4, SF3A3P1, IPPK, BEGAIN, MTND5P26, BCAR1,
RPSAP6, IL36R, NPR3, TRPV2, PABPC1P1, CMA1, ELOCP31, CD276, SLC26A1, CLMP, PLIN3, MT1M, FCF1P1, DNASE1L2, AMOTL1, PARP3, ADTRP, ASAH2B, MLPH, MTRNR2L6, ERFE, MCCD1P2, HOXD8, YAP1P1, PFAS,
H3C7, ZHX3, WDR88, ANAPC10P1, H2AC13, MTND5P15, RPS12P5, RNF112, DNAH5, TBC1D16, SAMD11P1, H2BC10, DPY19L1P2, ALG1L2, CICP3, DDX18P1, TNFAIP6, NEK10, ARSJ, SUMO2P14, SVIL, SLC25A39P1, METTL21AP1, EMP1, TAS2R46,
FSIP1, SKA3, MYL6BP1, PRRX1, POLR1E, NAB2, TMPRSS11D, PLAU, EVC2, TMEM201, CCL20, ITGB5, ARHGEF28, GGTLC1, TAS2R50, OR1L4, HTRA1, HMCN1, CRIPTOP5, ITGA7, OR2AG1, ROBO4, CAVIN1, GXYLT2, H1-6,
SLC25A10, GRIN2D, DDX39BP2, NIBAN2, TPST1, ANXA2, ADAMTS15, FAT4, EBF3, H2AC11, ATP6V0E1P1, TATDN1P1, MED28P1, RPS6KA4, RPP25, POLHP1, BEND7P1, ZFYVE9, H4C13, PIK3C2G, COL11A1, CEP55, DHX34, PABPC5, TMPRSS9,
LIPI, TXNP6, TUSC3, COL1A2, FGF7, IL33, TBX2, MOCOS, HMX3, MROH9, HSPB6, RPLP1P13, NANOGP5, MTRNR2L12, SMOC1, KRT18P57, MICU3, H1-4, HOXB4, NUDT19P4, MTCO1P48, SLC38A5, OPN1SW, TTN, NDUFA3P1,
TMEFF2, IGFALS, SLC9A5, ERCC6L, RPS14P4, MEDAG, FDXR, CDHR5, PRMT1P1, MTND4P32, HAGHL, CDC42P1, STXBP5, CPLANE2, MYO1C, PRUNE2, NUDT19P5, TMEM119, GPR151, KRT8P9, MOXD1, SCAND3, CLDN20, MEIOSIN, TEX22,
TMA16P2, KRT18P37, PLPP7, FBLN2, LRIG3, ANKRD1, CEACAM16, HSPB8, CCN4, TSLP, AXL, LENEP, ADAMTS12, HMGB4, PCDHGA11, DUX4L26, CAPN15, SPRY2, NID2, AKR7A2P1, PAX9, CYP26C1, PFN1P6, H2AC20, CTAG2,
H2BC5, MTND1P36, NLRP10, DUSP5, GASK1B, H4C16, CCN5, TRAM1L1, GNG12, CDRT15, SPATA2L, SQOR, COL5A3, MYO1E, TTC4P1, CDCA2, COX5BP3, ARHGAP20, CAB39P1, PTP4A1P3, MT1A, H2BC4, OR11M1P, FBXL7, GUSBP4,
H2BC13, PRELID1P4, PLCG2, PLXNB3, WFIKKN1, ULBP2, CLDN24, OR2AE1, USH2A, CARD10, GNG11, PCDHGA9, RAB7B, MCCD1, OSTCP6, ABCB6, EVI5L, HRNR, EPHA7, GAPDHP61, PTPN20, GJC2, H2BC14, ENDOG, CCDC78,
NANOGP6, CDY4P, KCNQ3, TNFRSF10D, TMEM232, TRPC5, PPEF2, IFT70B, ZXDA, H2BC17, H4C1, UST, A3GALT2, SNX29P1, PEX10, PXDN, CNN2P9, LMNB2, MRPL53P1, ABCA6, RSU1P3, HSD3B7, ALX1, RDH5, HMGB3P7,
CYTH3, ASPH, CCNB1IP1P1, SHC3, KRT8P3, OSR1, HS6ST1P1, PCDHGA4, BAIAP2L2, MTCO2P15, SNAI2, GAPDHP33, CD109, NDUFB4P1, TAS2R20, TSNAX-DISC1, TNS2, OR52I1, CYCSP10, PATE3, PLLP, RELL1, CACNA1S, HGF, RAB11FIP5,
DES, PRH2, ARF1P2, OR5B21, SHOX2, CCDC188, CBARP, PGGT1BP1, ASB5, AEBP1, FKBP10, CTU2, BCHE, OSBPL5, NRBF2P5, RPL39P26, MYOT, SNX33, PHB1P6, WFDC3, MCTS2, TAS2R42, A4GALT, GJA1, CDCA4P4,
PLEKHA4, GALNT12, CNTN3, POLR3DP1, CACNA1C, CYCSP29, IRF2BP1, LTBP1, LY96, CBX5P1, NT5E, PNLIPRP3, ZDHHC1, PYCR3, ABCA1, NPTX2, AMH, GTF2IP5, ISL2, P2RX2, PLEKHG4, HASPIN, RAB5CP1, SLC2A3P4, ADAMTS6,
UBE2Q2P6, EVC, ATP5PBP1, ADAMTSL1, TIMM9P1, GPD2, ADAT3, CEP170B, PTGFR, SBK2, MMP17, TPM2, ENDOU, TP53TG5, EYA4, ASPN, DPYSL4, ALDH1A3, NGEF, TRPM5, ARHGAP24, RPEP4, MATN3, TTK, HLA-DPB2,
UAP1, H1-1, SNX21, ACSBG2, POU5F1P4, SGMS2, TBX21, COL1A1, MSH4, SUMO2P8, DZIP1L, ADAMTS7, NQO1, A4GNT, FAM53A, SIX1, PPP1R26P1, H2BC18, H2BC21, RPL31P47, TNC, RPL17P17, H4C9, GIPC1, FBN2,
REC114, DDI2, GALNT15, ARHGAP42, CDC42EP3P1, SLC25A22, PCDHGB4, ASAP3, HSPD1P11, RPL5P13, SBNO2, KRT18P60, UQCRBP3, SCGB2B2, KIF2C, DUX4L35, OR6L1P, TMEM95, GCNT1P3, HSPA12A, PKD1P1, H4C5, GGT5, GLTPD2, CBY3,
TSKS, PC, TENM3, PGAM1P3, KRT12, MOCS1, OFD1P17, GSTA9P, MRC2, FGF14, AFG2B, MRGPRF, IRX3, RIN1, RAB37, MMP21, KRT8P47, RPS20P15, NLRP3P1, SLC22A13, ACP3, FLNA, DIAPH3, RIMBP3C, FZD8,
TEAD4, PDLIM4, MYH13, COL7A1, YAP1, RPS2P44, ACOX2, CROCC2, H2BC11, DIP2C-AS1, ZNHIT2, MYH1, TUBB4BP2, FBXL9P, H4C14, SPESP1, GAS6, FOXC2, GPAT2, RGS17, ITPKC, ZBTB45P1, LLGL1, RPL35P6, HNRNPMP1,
MYBBP1A, KCNG2, BMP6, C1GALT1P1, HOXA6, TATDN2P2, GBE1, ARHGAP39, HMGB1P14, CYP26B1, RPL21P23, ASL, PCDHGA2, NPAS1, CYP2T1P, PROCR, CCDC110, RNF133, IMMP1LP1, NGFR, HAS2, NAGS, CES1, FYTTD1P1, ANKRD30B,
RPL13P4, MID2, H3C13, CICP16, COL5A2, EFEMP1, PTPN14, SEC14L2, RXFP1, FOXF2, CCDC102A, CD248, TNNC1, LOXL1, VN1R85P, FLG, AMDHD2, PYGB, E2F7, HMGB1P23, PSD3, PRR7, KRTAP2-3, NDUFAF4P4, H2BP1,
CCBE1, MET, ANKRD33, FJX1, STAC, VEGFA, PFKFB4, GEM, AKR1E2, PDC, CRYBA1, SLC25A36P1, WDR81, RLIMP1, MZT1P1, ARL4D, EPDR1, TAS2R64P, GLUD2, RPL23AP11, CLUH, DUX4L32, MGARP, RWDD4P1, RECQL4,
KCNMA1, GCN1, TNFSF18, TAS2R5, DCLK1, URAHP, PKP1, GCNT7, SNRPGP12, ATAD3A, TPRKBP2, CHRNA1, JPH2, BOP1, JMJD4, PPL, COL6A2, PIEZO1, CEND1, BRD7P4, SMYD1, SIX4, LDHAL6B, IP6K3, ATL3,
CLVS2, GGACT, SUPT16HP1, HSPE1P11, ASS1, TAS2R43, PRG4, ISCA1P4, TTC41P, ADAM9, OR10A2, TCAF1P1, KLF14, TAS2R63P, TSPAN4, EN1, TBC1D2, PDPK2P, ZNF415P1, ASAP2, IFNA1, MTCO3P15, SNX18P1Y, RAB3IL1, MNMIP1,
ACTL7A, RTL1, ZFP69B, BTF3P6, ODAD1, ASPHD1, FABP3, SEMA7A, HOXC9, CAP2P1, MYO1H, GGT8P, PKP3, VIM, FOSL1, FOXD4L4, DUXAP8, INTS5, C1GALT1P2, RCN3, CBX3P3, GPC1, AHR, TAS2R30, LIF,
SCRIB, NECTIN3, RUSC2, SERPINH1P1, EVA1A, GPER1, FBN1, HSPE1P19, LBX2, IQCH, LRFN5, NFATC4, ADGRL4, CDR2L, HMGN1P2, PDSS1P1, CAPN2, HPDL, ACVRL1, GOLGA8Q, PDF, NDUFA9P1, KIRREL1, JAM3, H3C3,
AMELX, DYNC2H1, YRDCP2, HMGB3P9, CXCL1, RPS16P5, ZNF33BP1, TICAM2, OVOL3, TMEM100, PPP1R3C, ARHGAP18, TVP23CP1, USP17L4, ISLR, FIBIN, JTBP1, MYEOV, YBX1P3, NTAN1P2, RPS26P21, PKD1P5, ANKRD53, RPL23AP92, UAP1L1,
FCRLB, ADAMTS5, GGTLC4P, AK3P5, B4GALT2, GGN, DGKQ, PRDX2P3, CTU1, IGFBP6, CHRND, RBBP8P1, SH3PXD2B, ETV4, TLN2, CSPG4, MFSD1P1, MAN1A1, ATP6V1G1P6, TPT1P13, GJA3, TMEM158, POM121L9P, CHST2, KIFC1,
RASIP1, SLC2A13, ZFHX4, BANF1P1, GLI2, RSL24D1P6, IFNA13, H3C11, AP1S1, AURKAP1, FAP, SPHK1, UBE2V2P4, STX1A, H2AC17, SNX18P2, ESPNL, COX6CP16, RPS20P4, SRP72P2, SLC25A47, CENPI, PPFIA4, OR7A19P, PAPSS2,
SMARCE1P1, COL3A1, ZC3HAV1L, HNRNPA1P29, MTCO2P17, ASCL3, GPR39, ALG1L9P, GPR52, KIF24, SRRM1P3, NRG1, NOP56P2, CLUHP10, NCAPG, MSLNL, FCRLA, CTSK, CBS, HNRNPRP1, IGFBP4, PCDHGB7, POMK, URB2, RAB26,
TDRD1, STEAP1, APCDD1L, MORF4L1P4, GARIN1A, OVCH1, DSEL, SUSD2, MEOX2, CDH24, LRRC32, SMIM3, FGF16, CCDC89, DNMBP, ADAMTS7P3, KCNH1, CCNA2, CYCSP23, ADCY8, RPL27P12, CDC20, FMN2, HOXB6, SHMT1P1,
RPL7P14, COL10A1, CUL4B, SAPCD2P3, LRP3, DDX55P1, RIMBP3B, EXT1, FASN, NRP1, ABLIM3, GLIS3, MYOD1, ITGA2, FOXO3B, TCIRG1, TAS1R3, PLOD1, OR55B1P, SRPX2, SPATA18, ROS1, ARMCX2, MBLAC2, NACC1,
SAMM50P1, KIF4A, VANGL1, GAPDHP52, BNIP3P8, CGB7, MTRNR2L10, HOXD3, CUL7, EEF2, SETP6, RPL17P25, SVEP1, AIG1P1, XG, FHOD3, SMCO2, SMLR1, FOXD4L3, PFKP, CACNA2D1, EIF4A1P11, PAX8, ATP5MFP6, LRFN4,
RPS3AP2, RAB43P1, KCNIP4, PLEK2, LRRC37A15P, P4HA1, PDGFRA, RPL35P3, ALDH1L2, ATP6V1G2-DDX39B, PDHA1P1, KATNBL1P3, PPP1R11P2, OR7A5, OGN, GPR75-ASB3, ZNF887P, TAS2R12P, BNIP3P26, KLHL17, PANX1, CRAT, TSSK6, UNC5B, SH3D19,
CDC42EP4, ZNF717, LIFR, TRIM47, SNPH, KCNK2, RPS20P33, NAV3, IFNW1, FHOD1, VAX2, GSTA8P, PTCH2, TRAM2, RAB27B, GAPDHS, POU5F1P5, ZNF560, SLFNL1, TRIP13, CA9, PPAN-P2RY11, GYS1, ENDOD1, LYARP1,
MTND4P15, SLC35G6, RPS20P20, PSMA6P4, SFRP4, FAM180A, EGFLAM, GTF3AP1, BAG2, UBE2Q2P16, CCDC87, HAND2, ANGPTL5, NHLRC1, RASSF8, ZNF805, OR52W1, PROB1, KLF17P2, HSBP1P1, TMT1B, COL6A3, GPC6, METRN, HSPG2,
ZAR1, SENP3, AKAP17BP, RPL18P10, MMP1, NDUFB4P10, WDR25, DEPDC1, GVINP2, OR52B5P, PID1, CSNK1A1P1, TMEM204, ZNF587P1, GSTT2B, QRSL1P3, TYRP1, PTPN2P2, CSPG4P10, OXCT2, MARK2P17, PTTG1P1, METTL21C, GTF3AP2, GNRHR,
PTPDC1, MAMDC2, CRACR2B, TAS2R15P, TIMM8AP1, ITGA5, RACGAP1, NOTCH3, COL12A1, CGB3, GFPT2, TGIF2P1, RPS24P16, RPL23AP51, OXCT2P1, HOXA5, TBC1D26, SCARA3, ATOH8, IL1R1, DMRT2, CEP295NL, ERRFI1, RBM22P4, VN1R80P,
PI4K2B, UBA52P8, LOC102724560, SLC49A3, NDUFA8P1, RAB23, PGAM1P7, RBMX2P1, HMMR, TGFBR3, KCNV2, EVA1B, ASCC3, HOXC6, SRXN1, SLURP1, ROR1, RAP1BP1, HCRTR1, UQCRBP1, SH3RF3, ADAM20, OGFOD1P1, BMP2, ANKRD35,
FERP1, RPS3P2, SETD7, OMP, FAM114A1, HMGB3P14, H3C10, SERPINB2, TRIO, AHRR, CA12, PLPP3, NR0B1, IFT70A, ZBTB12BP, AGRP, PHLDA1, SNX18P26, RPL21P121, CLCF1, TSSK5P, TMED7-TICAM2, DPP4, RIMBP3, ASPM,
EMILIN3, NSFP1, TMEM244, ABHD16B, POLR3G, RND3, PCDHGB9P, MYL1, WLS, GLT8D2, COL21A1, TAS2R13, EIF4EBP1P1, TNNI1, HIGD1AP8, SYNE3, STEAP1B, LAMC1, TBCAP2, ANPEP, DVL1, RNF103-CHMP3, AMIGO3, ACTC1, ADCY9,
MBLAC1, PI15, NUTM1, LRP11, SNRPCP11, PRKAG3, NUTM2B, DOK5, ADAMTS14, TM4SF1, OLFML2B, ADM, POU1F1, AOX1, TEX13B, TBX15, NUTM2E, RPL36AP41, TLCD3A, FZD1, INSC, H1-3, CALR, AGKP1, RPL31P58,
CATSPERT, GUCY1A2, MFAP5, METTL27, RPL23AP32, TIMM9P2, DMRTC2, SOCS5P4, ERVFRD-1, MYC, HTR7, DOHH, ARHGAP29, AK5, CCDC80

Gene set: SKELETAL MUSCLE SATELLITE CELL
